Transcription factor: Sp1 (Sp1 transcription factor)
Species: Rattus norvegicus
Database: TransmiR v3, ChIP-seq

Level 1: binding at a predicted promoter (38):
rno-mir-146b rno-mir-148a rno-mir-149 rno-mir-153 rno-mir-17-1 rno-mir-183 rno-mir-185 rno-mir-18a rno-mir-191b rno-mir-1956 rno-mir-19a rno-mir-19b-1 rno-mir-20a rno-mir-21 rno-mir-219a-1 rno-mir-3075 rno-mir-3084a-2 rno-mir-3084a-4 rno-mir-3099 rno-mir-320 rno-mir-322-1 rno-mir-322-2 rno-mir-351-1 rno-mir-351-2 rno-mir-3549
rno-mir-3566 rno-mir-3569 rno-mir-3574 rno-mir-375 rno-mir-484 rno-mir-503-1 rno-mir-503-2 rno-mir-6321 rno-mir-6324 rno-mir-676 rno-mir-709 rno-mir-92a-1 rno-mir-96

Level 2: binding at a promoter supported by high-throughput data (82):
rno-let-7a-1, rno-let-7d, rno-let-7f-1, rno-let-7f-2, rno-let-7g, rno-mir-103-1, rno-mir-103-2, rno-mir-106b, rno-mir-107, rno-mir-1247, rno-mir-1249, rno-mir-128-1, rno-mir-1306, rno-mir-130b, rno-mir-133c, rno-mir-139, rno-mir-148b, rno-mir-15b, rno-mir-16, rno-mir-1839, rno-mir-1843a, rno-mir-1843b, rno-mir-186, rno-mir-188, rno-mir-191a,
rno-mir-193a, rno-mir-193b, rno-mir-1949, rno-mir-203a, rno-mir-207, rno-mir-210, rno-mir-22, rno-mir-25, rno-mir-26a, rno-mir-26b, rno-mir-28, rno-mir-301a, rno-mir-301b, rno-mir-3064, rno-mir-30a, rno-mir-30c-2, rno-mir-30d, rno-mir-32, rno-mir-33, rno-mir-330, rno-mir-336, rno-mir-339, rno-mir-343, rno-mir-345, rno-mir-349,
rno-mir-350-2, rno-mir-3541, rno-mir-3542-2, rno-mir-3558, rno-mir-3562, rno-mir-3568, rno-mir-3571, rno-mir-3572, rno-mir-3573, rno-mir-3583, rno-mir-3594, rno-mir-362, rno-mir-365, rno-mir-378a, rno-mir-425, rno-mir-500, rno-mir-501, rno-mir-532, rno-mir-598-1, rno-mir-598-2, rno-mir-628, rno-mir-6326, rno-mir-6332, rno-mir-664-2, rno-mir-678,
rno-mir-702, rno-mir-7578, rno-mir-761, rno-mir-7a-1, rno-mir-877, rno-mir-93, rno-mir-98
